Organism: Homo sapiens
Source: Harmonizome dataset PFOCR Pathway Figure Associations 2023
Set type: pathway

Genes (16):
MAFK, TAB2, NLK, SRF, TNF, MPI, TRAF2, CD14, FLNA, STMN1, GRB2, JUN, MAX, MEF2C, DAXX, NGF

Gene list: PMC3043094__F4
Identifying Consensus Disease Pathways in Parkinson's Disease Using an Integrative Systems Biology Approach (Pathway Figure Optical Character Recognition, )
Study: PMC3043094
Link: https://pfocr.wikipathways.org/figures/PMC3043094__F4.html
